Dixdc1
Mus musculus, miEAA, miRTarBase mature

microRNAs (3):
- mmu-miR-5127
- mmu-miR-150-5p
- mmu-miR-409-3p
